Bothnia retinal dystrophy
Rattus norvegicus, Rat Genome Database disease ontology annotations

A fundus dystrophy that is characterized by early onset of night blindness and decreased visual acuity that progresses to blindness in early adulthood, has material basis in mutation in RLBP1 gene.

Identifier: DOID:0050683
Synonyms: Vasterbotten dystrophy
Parent terms: is a fundus dystrophy; is a Hereditary Eye Diseases
Evidence codes: ISO sequence orthology; ISS sequence or structural similarity

Genes annotated directly (1):
- Rlbp1 (retinaldehyde binding protein 1): ISO from CTD; ISO from OMIM; ISO from ClinVar PMID:10102299; 1 more
